Factor: ZIM3 (zinc finger imprinted 3)
Species: Homo sapiens
Database: GTRD 20.06
Method: at least one ChIP-seq meta-cluster of the factor in the promoter, -1000 to +100 bp from the transcription start site

Bound genes (1371):
ABCB7 ABCC3 ABCE1 ABHD16A ABI1 AC003682.1 AC003688.2 AC004542.1 AC004542.2 AC005972.1 AC005972.3 AC006299.1 AC007923.4 AC008164.1 AC008494.2 AC009093.2 AC009522.1 AC009804.2 AC011466.1 AC016382.1 AC016405.2 AC018761.3 AC018866.1 AC018946.1 AC020594.1
AC021035.1 AC023137.1 AC023866.2 AC024933.1 AC025437.5 AC027045.2 AC044849.1 AC068418.1 AC069079.1 AC082651.4 AC087239.1 AC091045.1 AC091917.1 AC093864.1 AC100827.3 AC102797.1 AC104116.1 AC104389.5 AC104961.1 AC106873.1 AC108488.1 AC116312.1 AC116348.1 AC122688.2 AC127521.1
AC136475.5 AC138932.5 AC139530.3 AC242988.1 AC244250.1 AC245014.3 AC254633.1 ACACA ACACB ACAD8 ACADS ACADVL ACAP3 ACLY ACOD1 ACOXL-AS1 ADD1 ADD3 ADGRE3 ADGRF4 ADGRL2 ADPGK-AS1 AF250324.1 AFDN AGAP3
AGBL1 AGPS AK9 AKAP9 AL031666.3 AL049835.1 AL109930.1 AL133368.2 AL135934.1 AL137003.2 AL138689.1 AL138921.2 AL157831.2 AL158801.3 AL159169.2 AL161757.2 AL162591.2 AL163953.1 AL359195.1 AL359636.2 AL360182.2 AL391422.3 AL445623.1 AL450344.1 AL512604.3
AL589739.1 AL596094.1 ALDH1B1 ALDH1L1 ALDH7A1 ALG13 ALG8 ALG9 ANAPC10 ANAPC15 ANAPC7 ANG ANK3 ANKRD55 ANKRD6 ANKS3 ANO4 ANP32E ANXA2 ANXA3 AP000355.1 AP000894.4 AP001476.3 AP2A2 AP3B1
AQP4 ARHGAP32 ARHGAP9 ARHGEF10L ARHGEF12 ARHGEF2 ARHGEF28 ARHGEF7 ARID3B ARL8B ARMC2 ARMCX5 ARMCX5-GPRASP2 ARNT ART3 ASAP1 ASCC3 ATF4 ATF7IP ATG4C ATM ATOH1 ATP13A4 ATP6V0A1 ATRX
ATXN1 ATXN3 ATXN3L BABAM1 BACH2 BBX BCL3 BCL6 BLTP1 BLVRA BMP6 BMPR1B BMS1 BRF2 BTBD10 BUB1 C12orf76 C17orf75 C18orf54 C1orf159 C1QTNF3 C5orf22 C6orf89 C8orf34 C9orf47
CA14 CA5B CABLES2 CACNG2 CALCRL CAPN2 CAPZB CARD8 CASC3 CATSPERG CAV2-DT CC2D2B CCDC192 CCDC28A CCDC28A-AS1 CCDC28B CCDC70 CCDC80 CCDC87 CCDC91 CCL27 CCS CCT6A CD24 CD300C
CD4 CD59 CD69 CDC25A CDC37L1 CDC42BPA CDC42SE1 CDC73 CDK11A CDK11B CDK3 CDK5RAP1 CDKL3 CDKN2B CEMIP CEP162 CEP192P1 CEP57 CEP83 CEPT1 CFAP45 CFAP61 CFAP65 CFLAR CHD2
CHEK2 CIC CIITA CKMT2-AS1 CLCN3 CLDN14-AS1 CLIP1 CLMP CLOCK CLPSL1 CLPTM1L CLTCL1 CMC2 CMYA5 CNDP1 CNOT2 CNOT6L CNTFR-AS1 COA1 COL21A1 COL6A3 COL6A5 COMMD10 COPS4 COPS7B
COQ5 COQ8A COQ8B COX15 COX7A1 CREBBP CREBRF CRYBG2 CRYL1 CSDE1 CSF1R CSGALNACT1 CSK CSNK1A1 CSNK1E CSRP2 CTPS2 CTTNBP2 CUTC CYP1B1-AS1 CYP27C1 CYRIA CYRIB DAD1 DAP-DT
DAPK3 DBP DDR1 DDX19B DDX24 DDX50 DDX52 DENND2B DENND4A DEPDC4 DERL2 DHRS2 DHRS7 DIS3L DISC1 DIXDC1 DKC1 DLG3 DLGAP1-AS6 DLX1 DMAP1 DNAAF1 DNAJB12 DNAJC5G DNM1L
DOCK2 DOP1B DRG2 DROSHA DSG1-AS1 DSTYK DTL DUS1L DUSP6 DYM DYNC1I2 DYNC1LI2 DZIP1L E2F2 EBLN3P EFCAB5 EFCAB6 EFCAB6-DT EHMT1 EIF4ENIF1 EIF4G3 EIF5B ELL2 ELP3 EMC3
EMSY EMSY-DT ENPP3 ENSG00000120341 ENSG00000130201 ENSG00000140650 ENSG00000146147 ENSG00000151067 ENSG00000151611 ENSG00000154874 ENSG00000163156 ENSG00000166984 ENSG00000180172 ENSG00000180385 ENSG00000180389 ENSG00000181355 ENSG00000188280 ENSG00000196295 ENSG00000203441 ENSG00000204529 ENSG00000213455 ENSG00000213697 ENSG00000213755 ENSG00000213875 ENSG00000213904
ENSG00000214018 ENSG00000214145 ENSG00000223791 ENSG00000224311 ENSG00000224467 ENSG00000224594 ENSG00000224978 ENSG00000224987 ENSG00000225613 ENSG00000225904 ENSG00000225928 ENSG00000226142 ENSG00000226230 ENSG00000226540 ENSG00000226702 ENSG00000226840 ENSG00000227432 ENSG00000227709 ENSG00000227775 ENSG00000227813 ENSG00000227862 ENSG00000228445 ENSG00000228791 ENSG00000228839 ENSG00000228979
ENSG00000229086 ENSG00000229120 ENSG00000229291 ENSG00000230021 ENSG00000230457 ENSG00000230630 ENSG00000231099 ENSG00000231331 ENSG00000231529 ENSG00000231622 ENSG00000231906 ENSG00000232098 ENSG00000232497 ENSG00000232743 ENSG00000233098 ENSG00000233509 ENSG00000233529 ENSG00000233727 ENSG00000233868 ENSG00000234177 ENSG00000234332 ENSG00000234425 ENSG00000234680 ENSG00000235363 ENSG00000236352
ENSG00000236505 ENSG00000236591 ENSG00000236777 ENSG00000237205 ENSG00000237439 ENSG00000237836 ENSG00000237945 ENSG00000239899 ENSG00000240156 ENSG00000241286 ENSG00000243995 ENSG00000245112 ENSG00000246877 ENSG00000248216 ENSG00000248693 ENSG00000249069 ENSG00000249215 ENSG00000249577 ENSG00000249650 ENSG00000249745 ENSG00000250025 ENSG00000250194 ENSG00000250213 ENSG00000250411 ENSG00000250519
ENSG00000250634 ENSG00000251587 ENSG00000252408 ENSG00000253049 ENSG00000253181 ENSG00000253422 ENSG00000253633 ENSG00000253822 ENSG00000254086 ENSG00000254884 ENSG00000254979 ENSG00000255109 ENSG00000256826 ENSG00000257230 ENSG00000257408 ENSG00000257800 ENSG00000257884 ENSG00000257954 ENSG00000258244 ENSG00000258793 ENSG00000259334 ENSG00000259348 ENSG00000259372 ENSG00000259522 ENSG00000259581
ENSG00000260018 ENSG00000260209 ENSG00000260537 ENSG00000261220 ENSG00000261423 ENSG00000262001 ENSG00000262133 ENSG00000263585 ENSG00000263963 ENSG00000264920 ENSG00000264970 ENSG00000266117 ENSG00000267005 ENSG00000267120 ENSG00000267452 ENSG00000267678 ENSG00000268293 ENSG00000269519 ENSG00000270562 ENSG00000270980 ENSG00000271040 ENSG00000271250 ENSG00000271412 ENSG00000272139 ENSG00000272160
ENSG00000272431 ENSG00000273345 ENSG00000273904 ENSG00000274212 ENSG00000274430 ENSG00000275294 ENSG00000275307 ENSG00000275834 ENSG00000276784 ENSG00000276965 ENSG00000277035 ENSG00000277748 ENSG00000278013 ENSG00000278863 ENSG00000278928 ENSG00000278939 ENSG00000279035 ENSG00000279300 ENSG00000279311 ENSG00000279361 ENSG00000279367 ENSG00000279394 ENSG00000279416 ENSG00000279498 ENSG00000279630
ENSG00000279673 ENSG00000279774 ENSG00000279901 ENSG00000280003 ENSG00000280014 ENSG00000280064 ENSG00000280245 ENSG00000280274 ENSG00000280329 ENSG00000280347 ENSG00000280400 ENSG00000280852 ENSG00000281039 ENSG00000281311 ENSG00000283189 ENSG00000283269 ENSG00000283533 ENTPD7 ENY2 EPB41L3 EPC1 EPN3 ERLIN1 ESCO2 ESR1
ETFBKMT ETV1 EVA1C EXOC1 EXOSC10 EYA1 FA2H FAM168A FAM186B FAM204A FAM227A FAM228B FAM3A FAM47B FAM76B FANCD2P2 FAT3 FAXC FBN2 FBXO16 FDXR FGD6 FGF13 FGGY FIS1
FMO9P FNDC3A FO704657.1 FOXP1 FRMD3 FRY FTH1P25 FUBP1 FYB1 G3BP2 GABPB2 GABRA3 GALK2 GALNT13-AS1 GAPLINC GAR1 GAR1-DT GARNL3 GARS1 GAS2L3 GAS5 GAS7 GATAD2A GBA1 GCNT1P3
GCNT2 GDI2 GINS1 GLB1L3 GLT8D2 GLUL GMPR2 GNB1 GNL1 GNPNAT1 GOSR1 GPALPP1 GPBP1L1 GPR179 GPR22 GPR82 GPRC5B GPX8 GRHPR GRM8 GSTCD GSTP1 H2AC25 H2BC15 H2BC26
H4C5 H4C8 HADH HAUS3 HAVCR1 HCFC2 HDAC6 HDAC7 HELQ HEPACAM HEXA-AS1 HIBCH HIC1 HIVEP1 HLA-DQB1-AS1 HLA-V HMCN1 HMGB1 HNRNPC HNRNPUL1 HPS1 HSF1 HSPA4L HYAL4 HYKK
IAH1 ICA1 ID3 ID4 IDE IFT70A IFT80 IGF1R IGFLR1 IK IL17D IL31RA IL6ST ILRUN-AS1 ING3 INPP5A INSIG2 INTS12 INTS14 INTU IPO11 IPO4 IPO5 IQCH IQCJ
IQCJ-SCHIP1 IST1 ITGAL ITGB1 ITM2C IZUMO2 JADE1 JAM3 JPX KANSL1 KCNA1 KCNN4 KCTD1 KCTD21-AS1 KCTD5 KDM5B KDR KHDC4 KIAA0753 KIAA1217 KIAA1586 KIAA2012-AS1 KIF1B KIF7 KLC1
KLF7 KLHL10 KLHL22 KLRK1 KMT2C KPNA3 KRABD4 KRT32 KRTAP10-5 LAPTM4A LATS1 LCE3D LEF1-AS1 LETM2 LIAT1 LIG1 LIG3 LIMS1 LIMS1-AS1 LIMS2 LINC-PINT LINC00242 LINC00910 LINC00928 LINC01101
LINC01206 LINC01345 LINC01364 LINC01485 LINC01572 LINC01581 LINC01603 LINC01619 LINC01779 LINC01944 LINC02268 LINC02526 LINC02540 LINC02541 LINC02583 LINC02873 LINC03046 LINC03048 LINC03065 LINC03066 LINC03098 LINC03103 LNCATV LOC100420680 LOC101929269
LOC101929470 LOC102546299 LOC105371090 LOC105371430 LOC105372266 LOC105374780 LOC105378482 LOC107986494 LOC112267992 LOC124900518 LOC124902573 LOC124902923 LOC124903372 LOC124904115 LOC127814295 LOC645967 LRCH3 LRIF1 LRIG1 LRRC63 LRRC8A LRRK1 LRRK2 LRSAM1 LSM6
LTBP1 LTBP4 LYAR LYRM4 LYRM9 LYSMD4 MACF1 MAD1L1 MAEA MAGI1 MAGI2-AS3 MAMDC2-AS1 MAML1 MAN2C1 MAP1S MAP3K7CL MAP3K9 MAP3K9-DT MAPK10 MAPRE3 MAPT MARK3 MAST1 MAST2 MAST4
MB MCCC2 MCFD2 ME2 MECP2 MED12L MED23 Metazoa_SRP METRNL METTL16 METTL25B MFAP3 MGAT4D MGST3 MIR1273C MIR1302-4 MIR191 MIR335 MIR3691 MIR425 MIR4432HG MIR4438 MIR450A1 MIR450A2 MIR450B
MIR4510 MIR4716 MIR5087 MIR523 MIR525 MIR548H5 MIR584 MIR591 MIR6086 MIR6722 MIR6823 MIR8086 MIS12 MKNK1-AS1 MLLT3 MLX MNMIP1 MOCS2 MORN5 MPPE1 MPZ MREG MRPL22 MRPL37 MRPL39
MRPL50 MRPS14 MRPS22 MRPS31 MRPS31P5 MRTFB MSH2 MTCO3P12 MTDHP4 MTHFD2P3 MTMR1 MTMR12 MTND5P11 MTRF1 MTRFR MTRR MXRA7 MYB MYNN MYO15B MYOT NADK2 NAV2-AS3 NCAM1 NCAM1-AS2
NCOA7 NCOR1 NDUFA2 NDUFAF3 NEDD8 NEDD8-MDP1 NFE2L3 NFIA NFIL3 NFU1 NHSL2 NIBAN1 NICN1 NID2 NIN NKAIN1 NKAIN2 NKAP NOAZFP NOL4L NOP2 NOS2 NR1H2 NRAS NRG4
NT5C NT5C2 NT5C3A NT5C3B NUDT13 NUDT16-DT NUDT19P5 NUF2 NUFIP1 NUP155 NUSAP1 NWD1 OAF OAS1 ODAD4 ODF4 OGDHL OLFM1 OR1AB1P OSBPL8 OTUD7B OXR1 PANK2 PAPOLA PAPOLG
PAQR3 PARP6 PATJ PAX8-AS1 PCID2 PCM1 PCNX2 PCTP PDCL2P2 PDE1A PDGFRL PDIA5 PDS5B PECR PFKFB4 PFKM PFPLP PGAM1P5 PGAP4 PGD PGGHG PHC3 PHETA1 PHF10 PHF13
PHF21A PHIP PHLDA1-AS1 PIAS2 PIP4K2B PJA1 PJA2 PKD2 PKP4 PLA2G6 PLAU PLCH1 PLCL2 PLCXD2 PLD3 PLEKHG5 PLEKHM1 PLS3 PNKD PNPLA3 POGLUT3 POLG2 POLN POLR3C POLR3E
POLR3H PPARG PPIAP51 PPIL6 PPL PPM1A PPM1K PPM1K-DT PPM1M PPP1CC PPP1R13B PPP2R2A PREX1 PRKACB PRKAR1B PRKCH PRR3 PRRT1B PSEN2 PSMA4 PSMD11 PSMD3 PTGIR PTK7 PTPN12
PTTG1IP QRICH1 R3HDM2 RABEP2 RABGAP1L RAD23A RAD54L2 RAET1K RANGAP1 RAPGEF4-AS1 RAPGEF6 RASGRF2 RASL11B RBBP7 RBM11 RBM17 RBM22 RBM33 RBM41 RBM43 RBM47 RCAN2 RCC1 RCOR1 RD3
REG4 REN REPS1 REV1 RFX4 RGS12 RGS5 RHOC RHOT1 RLBP1 RLN1 RMDN1 RN7SKP141 RN7SL268P RN7SL30P RN7SL336P RN7SL442P RN7SL604P RN7SL823P RN7SL845P RNA5SP158 RNA5SP356 RNA5SP40 RNA5SP512 RNASE4
RNF115 RNF146 RNF20 RNF4 RNF43 RNGTT RNPC3 RNPC3-DT RNU2-4P RNU5E-4P RNU5F-3P RNU5F-8P RNU6-1035P RNU6-1062P RNU6-147P RNU6-215P RNU6-236P RNU6-344P RNU6-36P RNU6-454P RNU6-490P RNU6-639P RNU6-999P RNU6ATAC24P RNU7-61P
RNU7-74P RNU7-80P RNVU1-14 RNVU1-21 RNY4P27 ROR2 RPE65 RPL12 RPL17P12 RPL17P37 RPL17P50 RPL21P66 RPL37 RPL38 RPL3P9 RPL4 RPL7AP54 RPL7L1 RPS17 RPS2P37 RPS8 RPSAP64 RRAGA RSPH4A RUFY2
RXFP2 RXFP4 S100A10 S100A13 S100A14 S100A2 S1PR3 SAAL1 SACK1A-AS1 SARAF SAT1 SAXO1 SAXO6 SAYSD1 SCAF11 SCAND1 SCAPER SCGB1D2 SCIN SCLT1 SCN2A SCNN1A SDHAF3 SDK2-AS1 SEC14L1
SEC14L1P1 SEC22B SEC23IP SELENOP SELENOTP2 SELL SEMA4A SEMA6D SENP7 SEPHS2 SEPTIN9 SERINC3 SETD5 SF3B2 SFN SGCA SGK1 SGK3 SH3BP5 SH3BP5L SH3GL1 SH3GLB1 SH3TC2-DT SHC3 SHOC1
SIMC1 SIPA1L1-AS1 SIRPG SIRT2 SLC15A1 SLC16A1 SLC16A4 SLC22A2 SLC22A4 SLC24A1 SLC35A5 SLC38A2 SLC38A4-AS1 SLC39A14 SLC49A3 SLC4A1AP SLC50A1 SLC5A1 SLC7A14 SLFN13 SMAD4 SMARCD2 SMARCD3 SMARCE1P3 SMC4
SMNDC1 SMO SMPD2 SNCAIP SNF8 SNHG25 SNORA11B SNORA23 SNORA50C SNORA62 SNORA73 SNORA75 SNORD104 SNORD118 SNORD121B SNORD38A SNRPEP9 SNTB1 SNX13 SON SOX13 SOX6 SOX9-AS1 SP2 SPAG9
SPART SPART-AS1 SPECC1 SPECC1P2 SPEF2 SPMIP3 SPPL3 SPRED2 SPRYD4 SRGAP3 SRRM2 SRRM3 SSBP1 ST20 ST3GAL1 ST7L STARD6 STARD7 STAT3 STK17A STK33 STMND1 STRA6 STXBP5L STYK1
SUCLA2 SUPT5H SVOP SWT1 SYBU SYCP1 SYNE1-AS1 SYNE2 SYNJ2 SYPL2 SYT16 SYTL2 TAB2 TAC3 TACO1 TADA1 TAGLN2 TARBP1 TAS2R30 TATDN1 TAX1BP1 TBC1D15 TBC1D28 TBC1D3P7 TBCCD1
TBCD TDRD9 TEN1-CDK3 TENT4B TENT5B TEX41 TH2LCRR THAP10 THSD1 THUMPD3-AS1 TIMM29 TIMM44 TIPE2 TJP3 TLE1-DT TLR4 TM7SF2 TM9SF2 TMCC1 TMEM116 TMEM123 TMEM196 TMEM201 TMEM218 TMEM242
TMEM26 TMEM69 TMEM97P1 TMOD3 TMPRSS3 TNFRSF13B TNPO1 TOM1L2 TOP6BL TRAF3IP2 TRAF3IP2-AS1 TRAJ11 TRAJ17 TRAJ43 TRAJ44 TRAPPC2 TRIM34 TRIM38 TRMT1L TRPC6P5 TRPM7 TSFM TSHZ2 TTC19 TTC23
TTC28 TTC8 TUG1 TVP23B TXLNB TXNRD1 TYSND1 TYW5 U2AF1L4 UBA5 UBAP2 UBE2B UBE2E1 UBE2E3 UBE4B UBR5 UBXN8 UGT2B11-AS1 UPB1 URM1 USO1 USP11 USP30 USPL1 UTP3
VBP1 VCPKMT VEZT VPS26BP1 VPS51 VPS8 VWA8 VWA8-AS1 WDR1 WDR13 WDR20 WDR24 WDR25 WDR49 WDR81 WDSUB1 WEE2-AS1 WFDC21P WLS WNK1 WNT2B WNT7A WRNIP1 WWP2 XKR3
XXYLT1 YARS1 YES1 YIPF2 YIPF6 YKT6 YTHDF2 Y_RNA ZAN ZBTB17 ZBTB38 ZCCHC14 ZCCHC2 ZCCHC7 ZFAND6 ZFR ZFYVE27 ZMYM1 ZNF10 ZNF146 ZNF189 ZNF19 ZNF227 ZNF232 ZNF232-AS1
ZNF233 ZNF236 ZNF25 ZNF25-DT ZNF337-AS1 ZNF365 ZNF382 ZNF43 ZNF454 ZNF461 ZNF536 ZNF566 ZNF568 ZNF573 ZNF621 ZNF674 ZNF821 ZNF875 ZNRF3-AS1 ZPLD2P ZWINT
